GO term: organic hydroxy compound transport
Species: Rattus norvegicus
Database: Gene Ontology annotations
Description: The directed movement of an organic hydroxy compound (organic alcohol) into, out of or within a cell, or between cells, by means of some agent such as a transporter or pore. An organic hydroxy compound is an organic compound having at least one hydroxy group attached to a carbon atom.
Identifier: GO:0015850
Synonyms: organic alcohol transport
Parent terms: is a transport
Child terms with annotated genes: serotonin secretion (9); bile acid and bile salt transport (29); lactate transport (9); polyol transmembrane transport (10); myo-inositol transport (4); sterol transport (85); pyridoxine transport (3); ethanolamine transport (4); retinol transport (3); aldosterone secretion (4); corticosterone secretion (2); cortisol secretion (1); catecholamine secretion (7); serotonin uptake (9); catecholamine uptake (12); doxorubicin transport (1)
Aspect: biological process
Evidence codes: IDA direct assay; ISO sequence orthology

Genes annotated directly (2):
- Slc22a1 (solute carrier family 22 member 1): involved in, IDA PMID:9776363
- Slc22a3 (solute carrier family 22 member 3): acts upstream of or within, ISO

Further genes annotated to more specific terms (177):
Apoc1, Aqp11, Rbp4, Relch, Comt, Lrp6, Apob, Syk, Apof, Stra6l, Wnk4, Abcg1, Apoa5, Slc22a19, Slc5a3, Hnf1a, Lipa, Slc10a2, Ldlr, Aqp1, Slc10a5, Slc10a1, Apoc3, Vps52, Vps4b,
Slc10a3, Slc16a1, Stard4, Slc6a4, Vapa, Scp2, Abcd3, Cd36l1, Nisch, Gnat1, Xbp1, Myc, Slc18b1, Gramd1c, Abcg8, Npc1, Abca7, Slc19a3, Slc10a4, Mapk15, Msr1, Slc5a11, Ly6e, Abcc4, LOC134481532,
Slc6a2, Agt, Abca8, Npc2, Apoe, Slc22a2, Aqp3, Slc49a4, Mip, Rab11a, Fabp1, Slco1a5, Slco1b2, Gramd1a, Stard5, Pltp, Gramd1b, Slc44a1, Aqp2, Kcne2, Pip4k2a, Pdzk1, Abcc2, Aqp8, Vip,
Slco1a4, Cd36, Syt7, Slc5a12, Slc2a13, P2rx1, Aqp7, Slco1a1, Apom, Selenom, Slc16a7, Slc10a7, Vps53, Slc6a3, Abcc3, Slc16a3, Vps54, Tmem245, Flvcr2, Arv1, Soat2, Aqp9, Soat1, Acacb, Slc5a8,
Fcgr2a, Fcer1a, Apoa1, Atp8b1, Slc18a1, Cftr, Osbp, Slco1c1, Slc10a6, Slc29a4, Slc18a3, Podn, Emb, Lipg, Slc18a2, Kcnq1, Abcg5, Snord60, Arl8b, Stard3, Apoa2, Ceacam1, Prkn, Stard3nl, Vps51,
Slc44a2, Apoc2, Fcer1g, Abca5, Rilp, Ldlrap1, Abca1, Slc51a, Nr1h4, Vapb, Cd300a, Vps4a, Card6, Stra6, Park7, Tpcn2, Slc51b, Dctn1, Slc26a6, Aqp10, Abcb11, Slco1a6, Spg11, Osbpl1a, Tsku,
Abcg4, Stx12, Cav1, Lcat, LOC134486712, Serac1, Flvcr1, Abcb1a, Ces1d, Apoa4, Smpd3, Mttp, Abcb1b, Slc25a12, Lipc, Pomc, Tspo, Slc19a2, Tspo2, Cadps, Scarb1, Ralbp1, Star, Rab7a, Osbpl2,
Slco1a8, Npc1l1
